Organism: Mus musculus
Source: DIANA-TarBase v9

Targets supported by qCLASH (1):
- Rnf10 (ring finger protein 10)

microRNA: mmu-miR-652-5p
